16293602-TableS1
Homo sapiens, Harmonizome dataset GeneSigDB Published Gene Signatures

Study: PMID:16293602
Link: http://genesigdb.org/genesigdb/signaturedetail.jsp?signatureId=16293602-TableS1
Set type: PubMedID
Association: gene-PubMedID associations by PubMedID of publication reporting gene signature
Measurement: association by data aggregation

Genes (45):
LLPH, TGFB2, GJB5, ELAVL1, PRKCE, DDX54, ARHGEF10L, FHIT, GRP, QTRT1, TCEA3, KCP, KPNB1, MKI67, ARHGAP28, CPN1, SUOX, HMGN1, CCAR1, THBS4, GTF2E1, DAGLB, PSD, EZH2, NOL9,
ATXN7L3B, RABAC1, KYNU, MATCAP1, LIN54, SCAMP3, NELFA, GNAO1, ARID1A, ABHD8, ID1, VPS18, PIP4K2A, SVOP, PLEKHG2, RTN4, PLEKHA7, MIR378A, MLLT6, CDYL2
